Organism: Xenopus tropicalis
Source: Alliance of Genome Resources disease annotations
Evidence codes: IEA electronic annotation

Associated genes (1):
- flna (filamin A): implicated via orthology, IEA based on FLNA (Hsa)

Further genes annotated to more specific terms (2):
- sh3pxd2b (SH3 and PX domains 2B)
- map3k7 (mitogen-activated protein kinase kinase kinase 7)

Disease: otopalatodigital syndrome spectrum disorder
A bone development disease characterized by typical facial anomalies and a generalized bone dysplasia with osteodysplastic changes with skeletal dysplasia developing as varying combinations and degrees of undertubulation of the long bones, cortical irregularity and campomelia. Most but not all subtypes are associated with mutations in FLNA on chromosome Xq28.
Identifier: DOID:0111782
Synonyms: fronto-otopalatodigital osteodysplasia; OPD spectrum disorder; OPSD; otopalatodigital spectrum disorder; OTOPALATODIGITAL SYNDROME
Parent terms: is a osteochondrodysplasia; is a Congenital Hand Deformities; is a Craniofacial Abnormalities
Child terms with annotated genes: otopalatodigital syndrome type 1 (1); otopalatodigital syndrome type 2 (1); frontometaphyseal dysplasia (2); Melnick-Needles syndrome (1); Frank-Ter Haar syndrome (1)
